# negative regulation of smooth muscle cell apoptotic process

Organism: Macaca mulatta
Source: Gene Ontology annotations
Aspect: biological process
Evidence codes: IEA electronic annotation; ISS sequence or structural similarity

Any process that stops, prevents, or reduces the frequency, rate, or extent of smooth muscle cell apoptotic process.

Genes annotated directly (1):
- ESR1 (estrogen receptor 1): involved in, ISS

Genes annotated directly: involved in, IEA (6):
- DIPK2A (divergent protein kinase domain 2A)
- IGF1 (insulin like growth factor 1)
- LRP6 (LDL receptor related protein 6)
- APOH (apolipoprotein H)
- GRIA4 (glutamate ionotropic receptor AMPA type subunit 4)
- LYPD3 (LY6/PLAUR domain containing 3)

Further genes annotated to more specific terms (1):
- DNMT1 (DNA methyltransferase 1)

Identifier: GO:0034392
Synonyms: down regulation of smooth muscle cell apoptosis; down-regulation of smooth muscle cell apoptosis; downregulation of smooth muscle cell apoptosis; negative regulation of SMC apoptosis
Parent terms: is a negative regulation of muscle cell apoptotic process; is a regulation of smooth muscle cell apoptotic process
Regulates: negatively regulates smooth muscle cell apoptotic process
Child terms with annotated genes: negative regulation of vascular associated smooth muscle cell apoptotic process (2)
